heme binding (GO:0020037)
Rattus norvegicus, miEAA, GO Annotations indirect mature

microRNAs (10):
rno-let-7a-5p, rno-let-7d-5p, rno-let-7e-5p, rno-miR-126a-3p, rno-miR-126a-5p, rno-miR-132-3p, rno-miR-210-3p, rno-miR-212-3p, rno-miR-29b-1-5p, rno-miR-494-3p
